# response to steroid hormone

Organism: Homo sapiens
Source: Harmonizome dataset GO Biological Process Annotations 2023
Set type: biological process
Association: gene-biological process associations from curated gene annotations
Measurement: association by literature curation

Any process that results in a change in state or activity of a cell or an organism (in terms of movement, secretion, enzyme production, gene expression, etc.) as a result of a steroid hormone stimulus. (Gene Ontology, GO_0048545)

Genes (30):
UBE3A CSN1S1 MGARP ATP1A1 NKX3-1 WBP2 UBE2L3 ADTRP AKR1B1 ATP1A3 NR3C1 ABHD2 PAQR8 NR1H3 HSPA8 HSPA1B TGFB1 ATP1A2 MED1 YAP1 PAQR7 URI1 SOX30 CAV1 TFPI
TGFB3 ABCA2 TGFB2 THBS1 HSPA1A

Link: http://amigo.geneontology.org/amigo/term/GO_0048545
